Organism: Homo sapiens
Source: Enrichr library Rummagene signatures
Set type: gene sets mined from supplementary tables of open-access papers
Resource: https://rummagene.com/

Labelled up (86):
GATA3, PFKFB3, STAT1, HSPB9, SPTBN5, USP18, NMI, IFNB1, ZBTB49, PIGA, ADAMTS1, IFIH1, IL13RA1, PPM1J, FOXS1, NKX6-1, OASL, SLC2A6, LRP3, STING1, CMTR1, IKBKE, PMAIP1, ATP10A, IL6,
EIF2AK2, TRANK1, RASSF5, RNF213, BIRC2, TTC3, RGS2, DDX60, ELF3, ANGPT1, MX2, UMODL1, SLC46A2, TRAFD1, ZNFX1, RSAD2, CASZ1, SOCS1, CH25H, KLF4, SOCS3, SCEL, LY6E, GEM, MSX2,
ISL2, PARP9, GGT5, IRF7, MOV10, ZC3HAV1, NLRC5, PARP12, KLHL10, HELZ2, EPSTI1, TIPARP, SNX10, TNFAIP3, TLR3, CD83, BCO1, PHF11, MAML3, PARP14, TNIP2, MX1, CD274, RRAD, B3GNT7,
FAM149A, TFPI2, ATF3, CMPK1, NR4A2, CAMKK2, USP41P, GDPD4, GADD45B, HAS2, IL12A

Gene set: PMC6714804-JVI.00714-19-sd003.xlsx-Beau Vs Mock TS up-Unnamed 1
Study: PMC6714804
